Gly-Arg-Gly-Asp-Ser
Homo sapiens, Probes & Drugs

Targets (4):
- ITGAV (integrin subunit alpha V): biochemical pActivity 6.12
- ITGB3 (integrin subunit beta 3): biochemical pActivity 6.12
- ITGB1 (integrin subunit beta 1): cellular pActivity 4.0
- ITGA2B (integrin subunit alpha 2b): biochemical pActivity 6.9
